Aplp2
Mus musculus, miEAA, NPInter mature

microRNAs (14):
mmu-miR-15b-3p, mmu-miR-128-3p, mmu-miR-1958, mmu-miR-376b-3p, mmu-miR-18b-5p, mmu-miR-7a-1-3p, mmu-miR-488-3p, mmu-miR-294-3p, mmu-miR-1896, mmu-miR-105, mmu-miR-423-3p, mmu-miR-7b-5p, mmu-miR-452-3p, mmu-miR-18a-3p
